Organism: Rattus norvegicus
Source: Rat Genome Database disease ontology annotations
Evidence codes: ISO sequence orthology; ISS sequence or structural similarity

Genes annotated directly (1):
- Plekhm1 (pleckstrin homology and RUN domain containing M1): ISO from CTD; ISO from OMIM; ISO from ClinVar PMID:25741868; 1 more

Disease: autosomal recessive osteopetrosis 6
An osteopetrosis characterized by autosomal recessive inheritance of that has material basis in mutation in the PLEKHM1 gene on chromosome 17q21.31.
Identifier: DOID:0110945
Synonyms: OPTB6; Osteopetrosis, Autosomal Recessive, Intermediate Form
Parent terms: is a autosomal recessive disease; is a osteopetrosis
